Loxocorone allax: curated Gene Ontology annotations
Source: UniProt-GOA
Evidence codes: ISS sequence or structural similarity

mitochondrial inner membrane (cellular component, GO:0005743)
- mt:Cyt-b (Cytochrome b): located in, ISS
